# alpha-beta T cell lineage commitment

Organism: Homo sapiens
Source: miEAA, miRPathDB GO Biological process mature

microRNAs (13):
hsa-miR-125a-5p, hsa-miR-125b-5p, hsa-miR-135a-5p, hsa-miR-146a-5p, hsa-miR-148a-3p, hsa-miR-196b-5p, hsa-miR-200b-3p, hsa-miR-200c-3p, hsa-miR-223-3p, hsa-miR-224-5p, hsa-miR-29b-3p, hsa-miR-320c, hsa-miR-451a
